Disease: alpha-mannosidosis
Species: Rattus norvegicus
Database: Rat Genome Database disease ontology annotations
Description: A lysosomal storage disease that has material basis in deficiency of the alpha-D-manosidase enzyme resulting in the impairment of cell function from a build up of complex sugars derived from glycoproteins in the lysosome.
Identifier: DOID:3413
Synonyms: alpha-D-mannosidosis; alpha mannosidase B deficiency; alpha-mannosidase deficiencies; alpha-mannosidase deficiency; alpha-Mannosidoses; alpha-mannosidosis, type I
Parent terms: is a Mannosidase Deficiency Diseases
Evidence codes: ISO sequence orthology; ISS sequence or structural similarity

Genes annotated directly (1):
- Man2b1 (mannosidase, alpha, class 2B, member 1): ISO from CTD; ISO from OMIM; ISO from ClinVar PMID:10071201; 1 more
